mitochondrial unfolded protein response
Caenorhabditis elegans, Gene Ontology annotations

The series of molecular signals generated as a consequence of the presence of unfolded proteins in the mitochondrial matrix; results in transcriptional upregulation of nuclear genes encoding mitochondrial stress proteins.

Identifier: GO:0034514
Synonyms: mtUPR
Parent terms: is a cellular response to unfolded protein
Aspect: biological process
Evidence codes: IBA biological aspect of ancestor; IEP expression pattern; IGI genetic interaction; IMP mutant phenotype

Genes annotated directly (15):
- dcp-66 (Transcription factor dcp-66): involved in, IMP PMID:32789178
- gcn-2 (Eukaryotic translation initiation factor 2-alpha kinase gcn-2): involved in, IMP PMID:22719267
- flp-2 (SPREPIRF-amide): acts upstream of positive effect, IMP (occurs in intestine) PMID:27767096
- ubl-5 (Ubiquitin-like protein 5): involved in, IMP PMID:16816413; IMP PMID:17925224; IMP PMID:23870130
- hda-1 (Histone deacetylase 1): acts upstream of or within, IMP PMID:32789178; IMP PMID:32934238
- clpp-1 (ATP-dependent Clp protease proteolytic subunit 1, mitochondrial): involved in, IMP PMID:17925224
- dve-1 (Homeobox protein dve-1): involved in, IMP PMID:17925224; IMP PMID:30642431
- lin-40 (DIOX_N domain-containing protein;ELM2 domain-containing protein): acts upstream of or within, IMP PMID:32789178
- atfs-1 (Stress activated transcription factor atfs-1): involved in, IMP PMID:20188671; IMP PMID:22700657; IGI with isp-1, clk-1 (has input hsp-60; happens during cellular response to stress) PMID:22719267; IMP PMID:25274306; 3 more
- lin-53 (putative histone-binding protein lin-53): acts upstream of or within, IMP PMID:32789178
- ulp-4 (Ubiquitin-like protease 4): acts upstream of or within, IMP PMID:30642431 | involved in, IBA
- hsp-6 (Heat shock protein hsp-6): involved in, IEP PMID:15280428; IMP PMID:15280428
- zip-3 (Transcription factor zip-3): involved in, IGI with atfs-1 PMID:30850535; IMP PMID:30850535
- hsp-60 (Chaperonin homolog Hsp-60, mitochondrial;Heat shock protein 60): involved in, IEP PMID:15280428; IMP PMID:15280428; IBA
- haf-1 (HAlF transporter (PGP related)): involved in, IMP PMID:20188671
